Marsili syndrome
Mus musculus, Rat Genome Database disease ontology annotations

A syndrome that is characterized by a lowered ability to sense pain, to experience temperature, and to sweat and that has material basis in heterozygous mutation in the ZFHX2 gene on chromosome 14q11.

Identifier: DOID:0081075
Synonyms: Congenital Analgesia, Autosomal Dominant; Indifference to Pain, Congenital, Autosomal Dominant; INSENSITIVITY TO PAIN, CONGENITAL, AUTOSOMAL DOMINANT; MARSIS
Parent terms: is a hereditary sensory and autonomic neuropathy; is a autosomal dominant disease; is a Congenital Pain Insensitivity
Evidence codes: IAGP association of genotype and phenotype; ISO sequence orthology

Genes annotated directly (1):
- Zfhx2 (zinc finger homeobox 2): IAGP from MouseDO; ISO from OMIM
